Gene set: PMC9674345-elife-82006-supp2.xlsx-QKI OL With HCT116-Supplementary File 2 List Of Alternative Splicing Targets Both In QKI Knocking Down CAL27 Line And HCT116 EpCAMhi Lo Filtered By ΔPSI 0 1
Species: Homo sapiens
Database: Enrichr library Rummagene signatures
Study: PMC9674345
Set type: gene sets mined from supplementary tables of open-access papers
Resource: https://rummagene.com/

Labelled down (213):
ABCD4, ABHD8, ABI1, ACAA1, ACAD9, ACSF2, ACYP1, AKNAD1, AMD1, ANAPC5, ANKZF1, AP1G2, ARHGAP17, ARMC6, ARRDC1, ASAH1, ATP2C1, ATP9B, AUP1, AURKB, B3GALNT1, BABAM1, BCS1L, BDP1, BICD2,
BICDL1, BSG, CALHM2, CCDC50, CCDC78, CD44, CD47, CDK16, CENPS, CENPS-CORT, CFAP410, CHTOP, CLCC1, CLDN7, CLSTN1, CNOT2, COQ9, CPNE7, CPSF3, CRIP2, CTNND1, DBNL, DCAF11, DCTD, DCTN3,
DDIT3, DDX11, DDX11L8, DDX12P, DDX39A, DEF8, DENND2B, DEPDC1, DGLUCY, DHRS1, DNAJB12, DRG2, DUSP18, E4F1, EEF1D, EHMT1, EIF4A2, ELMOD3, EMP3, ENTPD6, EPB41L1, EPN2, ESRP1, FAM193B, FBXL12,
FBXL6, FDPS, FGFR2, FN1, GALT, GLYCTK, GPANK1, GPRC5C, GSN, GSTM4, HCFC1R1, HDAC8, HLCS, KBTBD3, KHDC4, KIF13A, KTN1, LMO7, LPAR2, LRP8, LSR, LUC7L, MAP4K4, MARK3, MATR3,
MBNL1, MBNL2, MEGF8, METTL25B, METTL5, MGRN1, MIF4GD, MORF4L2, MPDU1, MPPE1, MSLN, MTG2, MTMR3, MYO18A, MYO5A, MYOF, NADSYN1, NAT9, NDEL1, NDRG4, NDUFA3, NDUFV1, NFIA, NIPBL, NMNAT3,
NOP53, NUMB, NUP50, NUP88, ORMDL1, OSBPL3, OSMR, PABIR2, PBX3, PCED1A, PDHB, PFDN5, PHYKPL, PIGO, PLAGL1, PLEKHJ1, POFUT2, POLM, POLR2J, POLR2J2, POLR2J3, PPP1R12A, PRORP, PRPF40B, PSMA6,
PTGR1, PTK6, PXK, R3HDM4, RAB9A, RABGGTB, RBM10, RBX1, REPS1, RPAIN, RWDD3, SAFB, SDR39U1, SH3YL1, SIGMAR1, SIRT2, SLC29A2, SLC29A3, SLC41A3, SLC75A1, SLK, SMTN, SRRM2, SRSF11, STARD3,
STARD3NL, STAU1, STRBP, SULT1A1, SULT1A2, SULT1A3, SULT1A4, SUMF2, SUOX, SYMPK, SYS1, TBC1D31, TCF7L2, TEP1, THOC3, TPGS2, TPRKB, TRAPPC2L, TRMT1, TRPT1, UAP1, UBAC2, UCKL1, USP16, VPS26C,
VPS28, WASF3, WDR73, WHR1, WIPI2, WNK2, XPNPEP3, YIPF3, ZBTB38, ZMYND8, ZNF397, ZNF655, ZSCAN26
